Gene set: dot1l
Organism: Homo sapiens
Source: Harmonizome dataset GeneRIF Biological Term Annotations
Set type: biological term
Association: gene-biological term associations from literature-supported statements describing functions of genes
Measurement: association by literature curation
DOT1-like histone H3K79 methyltransferase. The protein encoded by this gene is a histone methyltransferase that methylates lysine-79 of histone H3. It is inactive against free core histones, but shows significant histone methyltransferase activity against nucleosomes. [provided by RefSeq, Aug 2011] (NCBI Entrez Gene Database, 84444)

Genes (8):
- HOXA@ (homeobox A cluster)
- MLLT10 (MLLT10 histone lysine methyltransferase DOT1L cofactor)
- NUP214 (nucleoporin 214)
- CCNT1 (cyclin T1)
- KMT2A (lysine methyltransferase 2A)
- DOT1L (DOT1 like histone lysine methyltransferase)
- SET (SET nuclear proto-oncogene)
- BAG6 (BAG cochaperone 6)
